Organism: Homo sapiens
Source: Harmonizome dataset HMDB Metabolites of Enzymes
Set type: metabolite
Association: protein-metabolite associations by manual literature curation
Measurement: association by literature curation

Genes (34):
- APOA1 (apolipoprotein A1)
- APOA4 (apolipoprotein A4)
- APOA5 (apolipoprotein A5)
- APOB (apolipoprotein B)
- APOC3 (apolipoprotein C3)
- APOE (apolipoprotein E)
- CD36 (CD36 molecule (CD36 blood group))
- CEL (carboxyl ester lipase)
- CES1 (carboxylesterase 1)
- CETP (cholesteryl ester transfer protein)
- CPT1A (carnitine palmitoyltransferase 1A)
- CPT1B (carnitine palmitoyltransferase 1B)
- CPT2 (carnitine palmitoyltransferase 2)
- DGAT1 (diacylglycerol O-acyltransferase 1)
- DGAT2 (diacylglycerol O-acyltransferase 2)
- LIPA (lipase A, lysosomal acid type)
- LIPC (lipase C, hepatic type)
- LIPE (lipase E, hormone sensitive type)
- LIPF (lipase F, gastric type)
- LIPG (lipase G, endothelial type)
- LPL (lipoprotein lipase)
- MGLL (monoglyceride lipase)
- MOGAT1 (monoacylglycerol O-acyltransferase 1)
- MOGAT2 (monoacylglycerol O-acyltransferase 2)
- MOGAT3 (monoacylglycerol O-acyltransferase 3)
- MTTP (microsomal triglyceride transfer protein)
- P4HB (prolyl 4-hydroxylase subunit beta)
- PLB1 (phospholipase B1)
- PNLIP (pancreatic lipase)
- PNLIPRP1 (pancreatic lipase related protein 1)
- PNLIPRP2 (pancreatic lipase related protein 2 (gene/pseudogene))
- PNPLA3 (patatin like domain 3, 1-acylglycerol-3-phosphate O-acyltransferase)
- PNPLA4 (patatin like domain 4, phospholipase and triacylglycerol lipase)
- SLC27A1 (solute carrier family 27 member 1)

Gene list: TG(15:0/18:3(9Z,12Z,15Z)/20:2n6)
Link: http://www.hmdb.ca/metabolites/HMDB43643
